Organism: Mus musculus
Source: miEAA, GO Annotations indirect mature

microRNAs (27):
mmu-miR-10a-5p mmu-miR-10b-5p mmu-miR-1192 mmu-miR-1195 mmu-miR-1199-5p mmu-miR-124-3p mmu-miR-26a-5p mmu-miR-298-5p mmu-miR-3066-5p mmu-miR-3082-5p mmu-miR-3089-5p mmu-miR-324-3p mmu-miR-339-5p mmu-miR-376c-3p mmu-miR-453 mmu-miR-466b-3p mmu-miR-466c-3p mmu-miR-466l-3p mmu-miR-466p-3p mmu-miR-495-3p mmu-miR-665-3p mmu-miR-706 mmu-miR-709 mmu-miR-743a-3p mmu-miR-743b-3p
mmu-miR-804 mmu-miR-876-5p

microRNA set: glycerophospholipid metabolic process (GO:0006650)
